retinitis pigmentosa 73
Mus musculus, Alliance of Genome Resources disease annotations

A retinitis pigmentosa that has material basis in mutation in the HGSNAT gene on chromosome 8p11.

Identifier: DOID:0110389
Synonyms: RP73
Parent terms: is a autosomal recessive disease; is a retinitis pigmentosa
Evidence codes: IEA electronic annotation

Associated genes (1):
- Hgsnat (heparan-alpha-glucosaminide N-acetyltransferase): implicated via orthology, IEA based on HGSNAT (Hsa)
